Pruritus, Hereditary Localized
Homo sapiens, Rat Genome Database disease ontology annotations

Identifier: DOID:9008417
Parent terms: is a Pruritus
Evidence codes: IAGP association of genotype and phenotype

Genes annotated directly (1):
- SCNN1B (sodium channel epithelial 1 subunit beta): IAGP from ClinVar PMID:24033266
